regulation of exocyst localization
Rattus norvegicus, Gene Ontology annotations

Any process that modulates the localization of exocysts. An exocyst is a protein complex peripherally associated with the plasma membrane that determines where vesicles dock and fuse.

Identifier: GO:0060178
Synonyms: regulation of exocyst localisation
Parent terms: is a regulation of localization
Regulates: regulates exocyst localization
Aspect: biological process
Evidence codes: IDA direct assay; ISO sequence orthology

Genes annotated directly (3):
- Ralb (RAS like proto-oncogene B): involved in, IDA PMID:16382162
- Ralgapb (Ral GTPase activating protein non-catalytic subunit beta): acts upstream of or within, ISO
- Ralgapa2 (Ral GTPase activating protein catalytic subunit alpha 2): acts upstream of or within, ISO
